Organism: Homo sapiens
Source: Enrichr library Rare Diseases AutoRIF ARCHS4 Predictions
Set type: genes associated with a disease
Resource: https://amp.pharm.mssm.edu/geneshot/

Genes (200):
ABCD1 ACADVL ACO2 ACTN2 AGPAT3 AKT1 AKT1S1 ALDH4A1 ALPK3 ANAPC2 ANKRD52 ANXA11 ANXA6 APH1A ARHGEF11 ATP2A2 BAG6 BSG CAPNS1 CAPZB CARM1 CCDC71 CD151 CD81 CDC37
CDC42BPB CENPB CERS2 CHMP4B CHPF2 CKMT2 CLIC5 CLPTM1 CLUH CMTR1 CMYA5 CORO6 CPTP CRAT CSRP3 CTDNEP1 DAPK3 DCAF6 DLST DNASE1L1 DNM2 DVL1 EHBP1L1 EIF4G1 ERF
ESRRA FAM120A FASTK FBXW5 FHOD1 FITM1 FLII FURIN FYCO1 GAA GAK GANAB GBF1 GNB2 GPT GRINA GRN GYS1 H6PD HDLBP HJV HRC HSPB7 ILRUN INF2
INPPL1 INTS1 IRAK1 ISOC2 ISY1-RAB43 JPH2 KIAA2013 KIF1C KLF16 LAMB2 LAMP1 LASP1 LDB3 LDHD LMOD2 LONP1 LRP10 LRRC59 MAP4 MAPKAPK2 MB MFN2 MGAT1 MGAT4B MOGS
MYL3 MYO18A MYO1C MYOM1 MYOM2 MYOZ2 NACC1 NAGLU NDST1 NELFB NFE2L1 NOMO1 NOP9 NPLOC4 NUCB1 OBSCN OGDH OGFR OPTN P4HB PACSIN2 PACSIN3 PCYT2 PDE4DIP PERM1
PGM1 PHRF1 PLCB3 PLEKHM2 PNPLA6 POR PPP1R12C PRKACA PTPA RAB1B RAB35 RAB5C RAPGEF1 REXO1 RHOQ RNH1 RP5-966M1.6 RRBP1 RXRA SBNO2 SCAF1 SCYL1 SDF4 SEC61A1 SEPTIN9
SH3BP5L SLC12A4 SLC27A4 SLC38A10 SLC39A7 SLC41A1 SLC4A2 SMG5 SMYD1 SNTA1 SQSTM1 STBD1 STYXL2 SUPT6H SURF4 SVIL SYNPO SZRD1 TAOK2 TCAP TFE3 TLN1 TMBIM1 TMEM127 TMEM250
TMEM259 TMEM63B TNIP1 TNNC1 TOM1 TPCN1 TPD52L2 TPM2 TRIM54 TRIP10 TSPAN4 TSPAN9 U2AF2 UNC45B UPF1 USF2 USP19 WDR1 WDR81 WDTC1 XAB2 ZBTB47 ZDHHC5 ZNF768 ZNF865

Set: Wolff-Parkinson-White syndrome
